USF1 (upstream transcription factor 1)
Homo sapiens, ChEA3 tissue library, cervix

Content: genes co-expressed with the factor in samples of this tissue

Co-expressed genes (300):
CELF5, CTD-2062F14.2, AC091493.1, OPRK1, RPS3AP46, ZNF66, LRRC4C, RPS2P45, UBTFL11, ADRB1, SLC25A48, GRIA4, SERAC1, AC083899.1, SPATA4, AC008686.1, RP11-325O24.5, PPIL6, SLC26A4, CDKL1, MYO3B, ELAVL3, CACNA1E, GCM1, DCLRE1C,
CD3G, IL1RAPL1, LLNLF-187D8.1, TBR1, GPR35, GNPTAB, AMER3, GAPDHP68, ATP5MC2P4, CT45A8, RNF5P1, CT45A9, HABP2, RP11-638L3.4, HMGN1P16, MYADML, KRT18P36, RP11-788M5.3, DNAJB5P1, OR2A2, ZNF683, RP1-203P18.1, BCLAF1P2, CBX3P9, FOXJ1,
RP11-475E11.9, HMGB3P24, HTATSF1P1, MTX1LP, PDILT, MIR9-1HG, KCNMB4, RPSAP6, IRX2, NIFKP4, RP11-1021N1.1, RP11-350G24.2, RP5-928E24.4, TRIM67, DOK2, HMGN1P14, ZNF385D, ASPRV1, GNRHR2P1, FAM76A, ENPP1, EMCN, SIX3, RPL7AP66, PAX5,
ADAMTS18, RP11-820K3.2, LMO3, FOXB1, SYCP3, PSG2, NOVA1, RND2, FAM110D, F8A2, PPIAL4G, FBXL17, LRRC37A, HNF1B, ABC7-42418200C9.1, AC074141.3, POU2F3, AFMID, ABC13-48559800H2.1, PAK5, SHROOM1, GLDN, LRRC19, NUDT4B, NUDT4P2,
PPARA, ZNF333, AC005086.2, USP27X, ARHGAP44, FAM234B, TPI1P1, ADAM5, ZNF792, GPM6B, RAB12, BAG4, BTBD7P1, GLRA1, TCEANC, RP1-34L19.1, MS4A10, ZSWIM1, DPP6, GNG3, CTD-2521M24.13, LYPD4, GDF5, RIPPLY3, RP11-345J4.3,
ITGAD, KLHDC1, ZNF284, CPEB1, GBP1P1, RP4-569D19.5, KLK2, GPLD1, RP11-154D6.2, SCUBE1, FKBP9P1, BROX, RP11-266L9.1, ANKRD13D, FAM124A, CACNA1A, IPO8P1, SHANK1, MIGA1, CALHM1, U2AF1L4, CTC1, RP5-994D16.11, PDE11A, AC004386.4,
NKX3-1, SYCE1L, ZNF286B, CCL26, C9orf78, RP11-29H23.5, PMF1-BGLAP, SRGAP2B, MED15P9, ICA1L, PIGX, EMX2, CCNDBP1, RHD, MEMO1, RP11-628J14.1, RND1, ZNF578, ZNF483, RP11-717K11.2, MS4A4E, SLC22A2, AC002310.17, ITPRIPL1, KB-1980E6.2,
ADCY9, ANKS4B, PPM1N, CNDP1, PCNX2, KLK7, ASGR1, KLHL30, CACNA1D, RP11-362F19.2, KCNT1, KBTBD7, SLC60A2P1, AC013470.6, CDH7, ATP8A2, NOVA2, FGF8, DAW1, RP11-483G21.3, NEUROD1, CNR2, MDGA2, ZC2HC1C, CT55,
CTD-2165H16.3, MAST3, CELF4, RP11-451G4.2, TRIM72, RP11-349N19.2, MUC17, DPF3, SFI1, BTN3A2, KXD1, AC006509.7, SLC4A1, SLITRK1, CEBPZOS, EFR3B, RP11-288C17.1, SLC25A42, CTD-3105H18.18, SHOX, MSX1, MIXL1, FOXP2, EIF4BP7, LIN52,
CCNC, STK31, TSPOAP1, SARDH, ZNF75A, ALG14, AC000367.1, DAPL1, CDH4, ERBB3, SLC15A1, ZBTB20, GDPGP1, CNGB1, PRCP, ODAD3, RIMKLBP1, PRR15L, RNF122, POPDC2, MOGAT3, RP11-24B13.2, METTL16, SLC35G5, ZSCAN4,
ZNF570, ZNF514, ZNF688, FAM178B, CD180, KLHL34, ZNF610, SLC36A3, DNAH2, SPMIP5, ZNF285, RAB2B, CFAP157, TNNC1, CH507-9B2.1, WBP2NL, SULT1A1, VAMP2, CNKSR2, COMP, GPATCH2, STAG2, SH3GL3, KLLN, CDC42SE1,
NTNG2, PCDHGB6, SLC41A2, TPSB2, RSRC1, RBM43, FAM149A, MMACHC, SLITRK4, FAM27E3, PARD6B, TTC39C, OR8B7P, RBFOX3, TLK1, AGBL2, SCRG1, AICDA, DCAKD, FILIP1, HNF4A, BPNT1, KLHL33, TIPE1, RP11-354K4.1
